Organism: Homo sapiens
Source: Harmonizome dataset Heiser et al., PNAS, 2011 Cell Line Gene Expression Profiles (part 1 of 2)
Set type: cell line
Association: gene-cell line associations by differential expression of gene across cell lines
Measurement: gene expression by microarray

High expression (2152):
CPEB1 MUC4 KLK10 SCGB1A1 CCL3L1 POPDC2 ICAM2 SPOCK2 ADPRH IL1R2 ACE2 USP44 TRIM31 SF3B1 CSRP3 CCNL1 PRKCI GJB4 TMEM39A ATP13A3 TMEM41A GKN2 GTF3C3 NPL SENP2
SIRPD SIRPB1 GMPS SIRPG GFM1 MRPL47 RFC4 ACTL6A DIAPH3 PPP1R2 ZNF707 CENPL PTTG1 CCL3 KPNA4 DHX36 DLG1 PDCD10 ABCC10 ECT2 HSPE1 THAP9 SMC4 KCNK1 AFAP1L1
HSF1 STK24 LRCH3 MRPS18C SHC3 ITGAM WDR33 TIPRL NSUN2 INPP1 MAT2A NCF2 ALG3 TAF8 TXNDC9 PIGY DNAJB11 HAS3 ANAPC10 CNTN1 CCDC50 PPP1R1C NDUFC1 COQ10B TBCCD1
HAP1 GPR19 MYNN G3BP1 HMMR PSMD2 SMARCA5 OFCC1 CDC5L CRYGS OPA1 OXTR RNF168 RFPL4B HSPD1 ST7L SENP5 PCSK5 PFKFB2 SGO1 FXR1 KRT9 MPZL1 SACK1H FYTTD1
OR2T6 IL7R DNAJC19 MARS2 GRAMD2B PSMD14 RAD23A PLK4 EIF2A NFKB1 AMMECR1L RPA3 RPE RBM26 WDR53 COPS4 NFE2L3 SYNCRIP GPR180 SPC25 ZFP57 MEIG1 LMNB1 BUB1 SMPD4
CDC23 TENT4B PAGE1 RBM27 SCHIP1 SH3TC2 ALDH7A1 CRIPAK AADACL3 ATP11B DBT XK PHC3 HSDL2 ARL6IP6 UTP4 PAK2 FBXL6 PIGX PARL GNG5 GDF9 SAP130 ZNG1B PKN2
OTUD4 MRPL22 PPIL3 KRT8P12 GOT2 MRPS30 CCT5 NODAL DARS1 GLRX3 CACYBP NUDT21 ETFB NUP93 UBE2D2 MRPS10 TGDS RC3H1 UBE2D3 OLR1 ABCE1 SEPTIN14 HORMAD1 CDKN3 P3H2
COX17 EIF4A2 NUDCD2 RPAP2 DCUN1D1 CYP4F3 MGMT ZNF157 MKI67 SPINK2 DUSP12 ZIK1 KCNS1 IL1RAP PRELID2 CHRAC1 FIZ1 PRDX6 SACK1D BGLAP RAB33B CDKAL1 OTUD6B SUPT5H BOP1
RFC1 PSMF1 HNRNPA2B1 SIRT5 GLMN ATE1 CCNA2 TGFBR3 NSMCE4A ZC3H3 ZC3HAV1 CHEK1 NAB1 LRIG2 CCL5 ASPM POLQ CCDC138 PCNA LSM6 RPL35A PRAMEF10 CDC14B CEPT1 ZNF300
EDNRB CYP11A1 PCYT1A ZFP42 IL2RG SLC1A6 GBP4 CST6 CCDC18 ALPG ARL14 ALPP BUB3 HLA-DRB5 TSN ZNF7 MAP3K2 SERPINB9 SIM1 CCN6 RTP4 PPP1R12C CLDN16 IFT80 POU2F1
DEK HLA-DRB1 NDUFS4 ESM1 DRGX ARHGAP23 POLD1 SH3RF2 ZNF165 GYG1 ELF2 FCER1G GFOD1 MMP9 PI3 FAM43A TMEM14C RBMS1 HMGB2 PUF60 MAF1 EHHADH LSG1 CYC1 SPTLC1
H2BC9 RBP4 STK3 SETD2 FGFR3 SPEN ZNF326 EIF5A2 TMEM17 MRPS9 LMNA RBM15 TAS2R14 POLR2D CYBB TRIM59 NLRP10 FBXL3 KLK5 NFAT5 CENPE ERCC3 NMI CIP2A GPX3
ZNF639 ATG3 WDR77 DUS4L UCHL3 ADCK5 BRD7 SLC71A1 KLHDC7B MCF2L2 RIF1 MED21 MRPL2 EIF4G1 FASTKD3 MRPL3 CCNYL1 RPL32P3 FAM91A1 PRPF38B RNF26 NKX2-5 MAGEF1 MRPS18A CLK1
CLTRN PPP1R8 EEF1E1 RNF13 KLK1 LY6D SLC45A4 CKAP2L NSFL1C HEATR3 CDC42SE2 ATG7 NCBP1 DDX18 PLA2G4E IFNA1 MUC20 PCBD2 PIK3R4 UBAC2 RBM22 KHDC4 SRD5A1 BRD4 SNRPB
MAD2L1BP WDR70 AKAP8 DNAJC13 PRPF31 TTC1 XPO5 HIBCH EIF3CL ZNF623 SLC6A17 NFKBIE TCERG1 KRT13 COMMD2 HMGN3 UBE2J1 CNOT1 DDX19B CENPH ZFTRAF1 FAM53C IWS1 ZC3H8 SLC71A3P
CYCS TRAF1 NCAPG CCT3 OASL CENPN PRPF40A SMG5 RUBCN CLK4 GTF2B PIGL ABI2 SLC35F3 LYPD2 HRG ZMAT2 POU4F1 ANAPC1 ZNF319 RSRC1 BZW1 SRPRB PIK3CA RUVBL1
ZNF511 PGM5 PLXNA1 TM4SF18 PJVK ZNF629 NDUFS6 PAICS RABGAP1L APOLD1 EEF1D INPP5A SSR3 UBE2S TRMT1 ITGBL1 CKS2 ZNF334 CLCC1 SNX7 GTPBP8 RFC3 UMPS TTC27 PHIP
ABCF3 OXCT1 TIMM50 GLI4 LARP1 PBX4 DZIP3 BRD9 CEP72 MRPL14 SFT2D2 POLR1A DPY19L4 OXNAD1 ZNF134 OR1E2 TNFRSF11B OAF HERC5 DPYD DVL3 GFI1 PRIM1 EPSTI1 ACTR8
NOB1 SLCO1B1 NCOA4 PTDSS1 RAP1A HAT1 OSGEP CAMK2N2 NUF2 MAD2L1 BCCIP PLRG1 B3GALNT2 RPL37 TMEM14B TBL1XR1 ZNF551 CPSF1 TIMM23 C4BPB KIF22 ZNF622 PEX3 LSM3 NDFIP2
SLC25A26 SVEP1 COMMD5 MAL ADCYAP1 HSP90AB2P CHD7 VANGL2 CCNC GCSH RPL7L1 RPL28 CIZ1 XPA PRPF4 EIF2AK2 NDUFB3 NDUFB5 ZNF773 DDX20 INA SAMD4B GNPDA1 TRIP13 DOCK9
MND1 NMD3 CAPRIN2 CPVL CSNK1A1 NRF1 ZRANB1 HMGN2 CSNK2A2 ZNF787 NIP7 CYB5B DTX2 SETD1A TMEM44 ZNF304 MRRF LMAN2L EIF4E CRIPTO ERC1 CD22 DMRTA2 GCNT4 YAF2
SLC23A2 KARS1 CENATAC FANCL POLR1C HS6ST1 H2AZ1 GBP7 DCTD MYCBP2 TBCC TNNC1 BCLAF1 CHKA DEPDC1 PYCR3 DIS3 ZNF460 VMA22 NEIL3 GAST PTPN4 MAGOH FKBP15 ZNF776
OTUD1 OSBPL11 UBE2C TBC1D7 GINS4 PSMA5 FNDC3B HYLS1 SART1 RIPK2 KLK6 HPS3 ENOPH1 THYN1 ETF1 PURA PTCD2 CISD2 ANP32B FASTKD2 PSMB7 CCT4 BOLA2 PCDHGA1 TNFAIP3
CCDC86 CSMD2 NPPA SDHD RAB3GAP1 NIPBL MTRR HERC6 ZNF644 SNRPG CDC20 ZNF696 LY75 LAMA4 ZCCHC10 ATP1B3 HPRT1 FAM9A HDGF DHX38 PABPN1 ZNF671 FAM24B PSME2 ADGRE5
SDHC ACOXL ZNF805 RNASEH2A SAV1 HNRNPA0 NUP153 FRMD3 MED29 KRT16 ATP5PB NUP35 STX4 POLE3 DNTTIP2 XRCC2 HSP90AB4P GBP3 VTA1 RFT1 SLMAP PODXL KIF20A RASAL2 CD177
TJAP1 GINS3 PIH1D2 TMED9 SHCBP1 TANC1 FOXRED1 ZNF544 MSGN1 SSB TOMM20 PSRC1 IMP4 EXOSC4 GBP5 PPID GRPEL1 GON4L TTC14 ZW10 TSEN34 CD58 ADI1 GFRA3 IQCB1
EXOC3 TXNRD3 H2AC13 NLRC5 BYSL OSTF1 ARMC8 CIAPIN1 VDAC1 LAP3 FBXO38 NSMCE2 PHF19 DNAJB6 S100A7P3 PLK1 RARS1 SUMO1 GADD45A PLSCR1 RANBP2 SFT2D3 VPS8 TSEN2 FAIM
TUBGCP2 CLIC5 ANLN H2BC8 SLC36A1 PPP2R1B RAD23B TRAIP NOL7 NUDC ELF4 ZRANB3 TNIP1 RC3H2 TAF1A USP10 PTGS2 MRPL30 MOCS2 RGPD8 WFDC12 BCL2L2 CDC25A DENND3 ZBTB35
MBNL1 USP13 ACAD9 CLDN11 NOAZFP MCM3 LRRC14 RASIP1 LAMP3 OR4K15 CDCA8 MAT2B OAT DDX19A ZNF487 MCM9 KCMF1 SLU7 LHB POLR1F RGPD5 CENPK EMG1 DMC1 PAIP1
HLA-J USP49 MAP2K1 ZNF550 OLA1 SPCS3 MBNL3 RAD18 CD74 F3 FANCD2 CCDC89 DYNLL1 SPANXN2 STXBP3 TRIM55 TOX RAC1 CXCL11 GSK3B EXOSC7 EIF5 ZBTB24 TRIM14 PPIG
CYP4F12 ZNF256 PRAMEF11 SLC7A6OS ZDHHC7 QTRT1 HCP5 RAD51AP1 ZNF264 MCM4 HSPA4 TMED5 PGM2 DPRX POLR2K MTF2 AOC2 FUBP1 DNAJB1 ZNG1E ZNF17 OR10A3 NR2C1 MFSD1 NDFIP1
SCRIB TFDP1 FKBP9 STING1 ZNG1A ZNF530 POLR2C METTL5 PAFAH1B2 SRA1 SLC71A2 SACK1B GNAI3 MRPL36 IGF2BP2 ALG2 RBM33 RNASEH1 ZCWPW1 TPMT SLC1A3 TCOF1 CHD2 USP38 ZNF586
CCNB1 RBM34 MBOAT4 ZNRD2 DEFT1P OR1K1 UBE2M MRPS31 PNPT1 NIF3L1 RIGI MXD1 SELL PRKRA TRIM52 USP1 MED10 CAPZA1 CDCA2 NANS DUSP11 SIRAL1 SLC6A2 TLK1 AKAP6
CD47 SLIT2 LTB4R2 ACD HEATR1 YEATS2 CRLS1 MRTO4 MX2 EPN1 TTF2 GPSM2 PIMREG IFNA17 FAT3 PCDHB8 EPC2 E2F3 ADD2 GNG10 MATN2 WNT10A NUP37 GATA6 WWTR1
PERP TGM2 LCN2 SASS6 MYH14 RGPD4 COPS7A MST1R RIDA RNF217 RSAD2 BRCA2 PTP4A3 NDE1 AAK1 TIMCC CCNY PTGIS RANBP17 TMCO1 MAP3K13 SLC35D3 CD83 MRPL51 TAGLN2
USP45 PLEKHA1 HYCC2 CYP4F2 DDX47 MCM2 FBXO4 GADD45GIP1 NMU FGFR1OP2 CBL MRPL15 ID4 MAL2 MFN1 F11R STOX2 TATDN2 OFD1 USP31 FOXQ1 MIX23 PKP4 CNTNAP3 ARL6IP1
MYSM1 SCD5 COTL1 RIOK1 HAAO PPIE CSF2 CDCP2 SLC25A4 SLC15A1 RPS5 ZNF772 B4GALT4 MSH6 CDC25C EI24 PTPN13 REV1 METTL8 GPR21 PIGC PABIR3 OGFOD1 PLCG2 STRAP
CDV3 COP1 RNF19B STAG2 LIN54 CASP14 LRRC8B TARDBP STK31 QRSL1 MAPKAP1 ZNF346 CENPA RTN4IP1 AARS2 IFI44 RAD1 DTX3L MELTF NDUFA9 KISS1 HOMER1 CENPO UBR2 LMBRD2
ZNF572 GPAA1 ISL1 HLA-F LXN DCTN5 RAP2B DBR1 TTK CGB2 FST MACROH2A1 PRMT7 SPRR1A BMP6 ANKRD26 ZNF549 KRABD5 LIAS FAHD2B HLA-B RPL26L1 MTO1 ZNF677 ZNG1C
RBP1 HTATSF1 FGF2 H2BC13 MPV17L PTS RLN1 CLDN1 SLC28A3 ADGRL1 NANOS3 BCAS2 VPS35 SERPINB2 PRCC EIF2B5 MYO10 RNASE7 LUZP1 TRIO TPRXL ITSN2 DAPK1 IQCC TMEM86B
GPX1 ASB9 ZRANB2 B2M CHRFAM7A CATSPER4 ASF1B FAHD2A ADAT1 BDKRB1 HIRIP3 VAMP1 TAGLN CGB1 PLAC8 TYW2 KLHL23 SLC16A1 CUL2 ANKRD18A PRMT5 ZNF318 TF NUP155 MOV10
RDH13 GTF3C6 MITD1 SDCBP2 OLFML2A GRK6 TBC1D2 BTBD16 CENPF FPGS GBP1 ATP5MG IL27RA MTG1 FGFBP1 SERPINB7 MEA1 SEC63 NUTF2 CEBPZ RAB5A KLHL3 TNK2 MAP7D3 FASTKD1
CGB3 SRF CNTF OR5T2 RPL5 PSMC2 MRPS14 PSMB9 DCPS LRRC24 RASSF1 SEC61B DNAJA2 SLC6A11 ANAPC4 SQSTM1 MYH15 NDUFB9 TNFSF9 ZNF419 ARSI SLC9A6 EPC1 MRPS25 RMND5A
SPAG1 MDN1 BRMS1 REPS1 COX19 ZCCHC4 DUOXA1 PAQR7 DCP1A ANKRD55 NCAPH AP2M1 TAS2R41 ECHS1 KIFC1 CENPP SUSD1 ECSIT CDKN2A PLEKHB2 DR1 KRT35 ISOC2 WSCD2 STAT1
NCK1 RAD52 TXN HS2ST1 RACGAP1 ITGA2 SPRR1B SLC33A1 GPATCH4 DAP DIAPH1 NFATC2 CYP2F1 BCL2L12 RAB28 HSP90AB1 GPLD1 KIF7 ZNF324 LCP1 ABHD3 BTBD3 TMEM154 SEPTIN7 HES5
SNRPC SUPT3H KRT15 GTPBP2 AFG2A FAM27E5 FBXW10 VGLL1 LSM5 BICD1 TIPARP REXO2 MTR VWA2 PRR9 OIP5 WDR18 TTTY9A UQCRQ ENOX2 TRAPPC2L SERPINB10 NUFIP1 PHTF1 FARSA
WDR12 MALL TAFA3 UBQLN1 MBNL2 TMEM51 DTL CXCL10 CSDE1 PTP4A2 FSTL1 ADM CFAP263 PPP2R5D NUS1 ZNF749 PRNP M6PR LIMS1 MYO1B CMKLR2 SLC25A27 LARP7 NCBP2 TEX12
STK17B PALLD NCAPG2 UBR4 MTHFS QTRT2 PER3 IGLV2-8 TNPO2 VAC14 RYK MKRN2 IFIT2 CRYBG2 CDCA7 H2AC6 TPX2 UNC50 CALHM4 MTX3 ANP32CP SMC6 CASP10 SAP30L NAT14
APLP2 IFIT3 UBLCP1 ZFAND2A SMC2 BMAL2 RGPD1 CYP27A1 MED20 GCDH CDKN2AIP TEX261 RARS2 RGS5 CYRIB UCK2 MTX2 CHML ARIH2 RASA2 PEX5 OR4C45 SNAPC1 DMKN UNC5A
ZNF274 EBAG9 CRISPLD2 KRTAP4-5 CTBP2 CYP7B1 PIF1 MGAT4B NPW NNAT MLKL RRP15 RUFY1 MTHFD1 TSLIG1 BARX2 TUBA1C RARRES1 ZC3H15 PLCL2 ZNF202 SPIN4 EEF1B2 MYL4 ACTB
RNGTT CXCL1 PITX1 EVI5 RAB43 PPP2R2D PHKG2 ING2 STK39 NSD1 IGLV3-1 SIRPB2 PI4K2B DDTL GPR42 SLC49A4 USP24 COBLL1 NUP133 ENPEP AKTIP MRPL11 CALB1 ZNF367 COQ2
LIMS3 VDAC3 KLK7 TRIM28 GNB1L PABIR2 FCRLA TROAP PDSS1 DEFB105A MAP4K4 CCDC127 ATP6V0D2 EBF3 TINAGL1 PDLIM7 ABHD10 MSH2 COX7A2 WIZ HLTF CHRNA7 SPRR2E IL1RN SANBR
OR2M3 NIPSNAP3A CLPTM1L PHF20L1 CHCHD6 UTP14A TMEM182 LENG8 RBP7 MARCHF7 PSMC6 USP11 GFUS CDK5RAP1 WHR1 MITF WDR43 CHCHD7 B4GALT7 ATP2C1 KRT76 PSMB2 TRBV3-1 DHRS9 DOK3
FAM120A SPRR2A FBXW7 MEMO1 MRPS22 AGL EXOC8 PPP3R1 RPL39L CATSPER3 SDHA AKAP8L VNN1 MICAL3 AK2 MRPL1 OR6B2 IQGAP3 ARHGAP29 DHDH TRIM33 ASXL2 FBXW10B PPP2R3B E2F4
PTPN2 HR HNRNPL IRF1 CD70 ZNF354C ERH PPP4R2 ACTR2 TAOK3 RGPD2 CEP78 CKS1B MRPL49 TAP2 OR2J2 ANKRD31 AFAP1 MED27 PTGS1 FCF1 TIMM8B ST6GALNAC5 RCC2 ARCN1
LRRC8D SERBP1 SLC25A33 OCIAD1 ABL2 HS3ST1 WDR59 HOXA11 HS3ST6 NT5DC4 ICAM1 FAM24A H2AC14 PRPF19 SLC7A6 TBX19 PTBP1 ARHGAP21 COMMD6 TUBGCP3 ADGRE2 ID1 PDE1C CCDC66 DAPP1
XG SSX2IP RPL8 CDC25B PPARG AFG1L NRP2 FIP1L1 DENND1A KPNA1 KL MRPL50 IRX6 AMD1 SPCS1 CASP3 ZNF761 MTDH MMP28 ETV5 FBXL13 NT5DC1 CLDN22 HLA-DRA FZD5
ZNF16 CDC7 H2BC15 BTN2A2 LAPTM4B MYLK2 AMDHD1 RPS6KA4 GCLM CYP3A7 ZNF484 TPRKB NPR1 CYP4F11 PARD3 TMEM45A GAS7 CXCL16 TGFA TRMT11 PSMD7 LTB4R ALDH1A3 HSD17B6 NOCT
FXYD6 IGFBP6 PTBP2 PLCXD2 IFIH1 OR9Q1 MFAP5 PSAPL1 PTCD3 FOXK1 MPZL3 MAP3K7 CMYA5 ZNF581 EXTL2 CMAS ZXDC CREG1 NCAPD2 MFSD8 NCK2 PLLP WWC1 MCM6 CYP4V2
LYRM7 RRP9 SUCLA2 SH3RF1 EXOC6B UGP2 SUSD3 FKBP1C HBS1L RPL35 SH3GLB1 CCDC3 OR7E91P SPRY2 PHF6 INTS7 ADAMTS9 CPSF3 ZNF543 ANKRD13C-DT LANCL3 HSP90AA1 TMEM38A IFI27 MRPS17
IL4R NFXL1 NWD1 MED30 BAG5 KLK11 CTNNBIP1 RIPOR1 OXR1 EHD1 ADAM10 ALS2 SNRPA1 PANK3 ALS2CL RABEPK REC8 SNRPF ELK4 DYNC1LI2 ARFIP1 LYPD5 LYZL1 LY6E ARF4
RUVBL2 DMWD RPS3A WNT7A RPN1 GRTP1 SNX30 CGB7 ACRV1 BTN2A1 TTC22 NOM1 DNAH1 TAF7 TATDN1 MASTL LGMN NRAS SFN ZNF706 PSMB6 ZDBF2 WARS2 TSPYL4 SNRPD1
NECTIN1 OSBPL3 OR10G3 FH GAL PRTFDC1 NOL8 XRCC3 METAP1 GJA5 IGFBPL1 OR7E19P PNO1 TPI1 SKP2 HECW2 MED6 BMS1 IGFBP3 AHSA2P IL32 OR7D2 MRPL52 PLA2G7 SMG7
GAN FKBP2 PLEKHG3 BTLA POGK NRG4 CTBS TOMM40 MRPL37 LRRC58 HSPG2 DTX4 TMEM82 MANBAL SAA1 RPL32 HSD17B3 LYN OR2V2 VN1R1 CCDC93 WFDC5 H2BC11 SLC31A2 RBM7
CES1 ASB3 UAP1 MCOLN3 THOC7 SLC31A1 PARP14 EPB41L1 ATF7IP TAF4B PRAMEF12 ARPC5L TSPAN11 CYB5R4 UTP15 PRMT1 NSUN7 ST6GALNAC6 ARL2BP PPIL1 MARCHF6 ZNF229 GPX7 LAMC2 AOC3
SNX10 CCT7 FYB1 PIGM H2BC12L PCDHB18P MFAP3 RBM6 DCLK3 SDHB ABT1 CCNB2 TRIM66 DENND2C CSTB JPH2 SYCP2L KCNG1 RAD9B HSBP1 ATAD3A SERPINB1 TUT7 CLIP4 FAM110C
RBM14 MOBP NBPF7P SLC10A6 TRIM17 IL13RA2 NEK2 ATP10D MAPKAPK3 SIRPA SMYD5 SRPK1 WARS1 CNTNAP3B IGLV7-43 TAFA4 GPRIN2 IFITM5 XTBD1 CD207 EHBP1L1 HTR1A ZNF354B SUB1 NETO2
COX4I1 PIM1 CDT1 RFPL4A UTP11 ADAMTS12 ZNF8 KRT4 PCDHB14 TMEM14A TPD52L2 TIGD5 TARS1 REV3L FOSL1 EBNA1BP2 DBNDD2 LY6G5B STMN1 SFPQ KIF14 ALOX12P2 MAPK14 H1-1 FRYL
YOD1 APOBEC3B PFDN1 HS6ST2 CRYBG1 TLR1 TACSTD2 ANKRD1 IGKV4-1 AQP3 TIMP3 ZNF211 YWHAQ TMSB4X AEBP2 SLC35A5 CDC14A BOLA3 TRIM71 SORT1 SLC2A9 CHD9 SFMBT1 OR2J1 SRP72
BID SUSD4 NUDT19 YLPM1 APOBEC3A TM4SF19 RHOXF1 TMEM89 TRIM50 DOK4 RPL22 SMU1 CRIM1 URM1 RNF181 PAIP2B NR6A1 AMFR SSR1 ARHGEF11 MDH1 EEFSEC OXSR1 CAPG ARL5A
IGFL1 TGS1 DDX11 RHOXF2B R3HDM1 LCAT IGLV2-11 OR10S1 FHL2 OXCT2 FRG1 SLC22A20P DEFB112 ARG2 MX1 ATP11A DSC3 AGTRAP ITPRID2 ZMYM1 GTF2A2 MRPL35 ANKRD13C ZNF606 KLHL21
LGI2 SPTBN1 ME3 OXER1 MLF2 PYCARD ACP1 KBTBD2 MNS1 CNOT3 RANBP10 PRDX1 BAK1 IMPA2 ZYG11A STAT5A MINDY2 EPHA2 RAET1L FANCE CHORDC1 REL ETV7 METTL1 PAK1IP1
MTREX OR6C70 PRKAA1 XPO1 COPA TGFBRAP1 MCCC1 FTL USE1 AFF4 SLC30A6 TAF1B EIF1AX DEFB118 ZNF418 TOPBP1 RYR3 FTO MLF1 B3GLCT PROX2 PPP2R1A BCR YY1 KIF2C
ZFR AMOTL1 HBEGF TSC22D2 ZNF28 YME1L1 RPS16 USP43 TMEM120B CBLL2 RRN3 EXT1 PSMD6 FBXO28 TEC XCL1 DFFA INCENP CCT6B VSIG8 KLHL29 PANK2 SDC4 ZIC5 MRPL13
CDIPT RAD54L2 TGIF2LX H2AX ORMDL1 FZD6 MYBL2 SLPI CCDC144BP PRKAR2A SYK OR7E125P IGKV1D-42 DHDDS INTS8 RAB12 MAD2L2 ITGAV LMBR1 RWDD1 FBXO43 KCNQ1DN CACHD1 IRS2 LIPM
RAD51 TFG FBLN2 TAF15 CDRT4 SHE CREB1 KCTD9 GOLIM4 ASTE1 TMEM40 GTPBP6 UBE2B MRPL21 ZNF618 DEFB106A TM9SF2 EXOSC6 CDC16 DPF2 WBP11 PKD1 NAPSB GPR87 TBC1D10B
THBS4 DNAJA1 NUP42 PSG11 KEAP1 ATPAF2 ZNF417 NFKBIB ZNF488 TFDP2 HACD2 FBXW2 POLR2G IL33R CXCL2 EYA3 TTF1 ABCD3 LPP TTC7A UBR5 CYBA IGLV1-50 PLCL1 MAN1A2
NBR2 TRAPPC6B GMNN SGF29 ISCA1 UIMC1 ACTR3B NUCKS1 CFC1 WNK2 EMP1 TCEA1 ASMTL KRT23 ARHGAP11A CCT6A IFNGR1 MAST4 CHMP4A DARS2 PSMC1 TIAM2 RNF166 ATP1A1 GPD2
STAMBP GPR161 KCTD1 SIAH1 TRMT6 RCE1 FEN1 ZNF292 EID2 INTS6L ETAA1 PAF1 NDUFA8 TWF1 RECQL4 FNDC1 RSPRY1 CHST11 GOLGA1 SHARPIN KRTAP4-2 ATP5IF1 GABARAPL2 GPSM3 CIAO2B

Gene set: HCC1937
